Phenotype: decreased total cellular phosphate (Pi) level
Species: Schizosaccharomyces pombe
Database: PomBase single-locus phenotype annotations
Description: A cell phenotype observed in the vegetative growth phase of the life cycle in which the total amount of phosphate (Pi) measured in the cell is lower than normal.
Identifier: FYPO:0008269
Parent terms: is a decreased cellular phosphate (Pi) level

Genes whose perturbation gives this phenotype (1):
- vtc4 (transporter chaperone complex subunit vtc4): vtc4delta (deletion, Substance quantification) PMID:37949217
